GO term: ferric iron binding
Species: Saccharomyces cerevisiae S288C
Database: Gene Ontology annotations
Description: Binding to a ferric iron ion, Fe(III).
Identifier: GO:0008199
Parent terms: is a iron ion binding
Aspect: molecular function
Evidence codes: EXP inferred from experiment; IBA biological aspect of ancestor; IEA electronic annotation

Genes annotated directly (1):
- YFH1 (ferroxidase): enables, IEA; IBA

Complexes and other annotated entities (1):
- FET3-FTR1 high affinity iron permease complex: enables, EXP PMID:16700543
